shmoo with flat tip
Schizosaccharomyces pombe, PomBase single-locus phenotype annotations

A cell morphology phenotype in which a cell forms a mating projection with a flatter (less rounded) tip than normal.

Identifier: FYPO:0007658
Synonyms: conjugation tube with flat tip; mating projection with flat tip; shmoo with flattened tip
Parent terms: is a abnormal shmoo morphology

Genes whose perturbation gives this phenotype (1):
- fus1 (formin Fus1): fus1deltaFH2 (partial_amino_acid_deletion, Not assayed or wild type, microscopy) PMID:9606213; fus1deltaFH1 (partial_amino_acid_deletion, Not assayed or wild type, microscopy) PMID:9606213
